# Dynactin subunits (DCTN)

Organism: Homo sapiens
Source: HGNC gene groups

Dynactin or Dynein activator complex is a multi-subunit protein found in eukaryotic cells that aids in bidirectional intracellular transport by binding to dynein and kinesin-2 and linking them to the organelle or vesicle to be transported.

Members (12):
DCTN6, ACTR1A, DCTN4, CAPZA3, CAPZA1, DCTN2, DCTN3, CAPZA2, DCTN5, CAPZB, DCTN1, ACTR10

Identifier: HGNC group 943
